# alprazolam

Organism: Homo sapiens
Source: DSigDB
Evidence: text mining of abstracts

Genes named with it (189):
- AADAT: PMID 21439022, 24562494, 24905525, 24905525, 20482848, 24647121
- AANAT: PMID 21192222, 23185714, 22698518, 23685423, 24628039, 19401681
- AATF: PMID 20531478, 20412789, 20412789, 23159884, 23136924, 23908786
- ABCA1: PMID 21625531, 20852066, 23817783, 19577630, 19577630, 21576329
- ACE (angiotensin I converting enzyme): PMID 22323607, 20233165, 22525513, 21897039, 25053098, 24731352
- ACHE: PMID 20531478, 22690874, 21890586, 24523205, 22027027, 22027027
- ACKR5: PMID 22591619, 24961109, 19918244, 23037589, 23037589, 24402311
- ACOX2: PMID 21643973, 21729927, 24271855, 20036250, 20036250, 21212073
- ACP2: PMID 23203693, 22450161, 21591753, 23678995, 22449615, 19484409
- ADCY8: PMID 20501679, 22265637, 21539938, 20947637, 24021036, 21598697
- ADRA1A: PMID 21181798, 20515362, 20575562, 22783173, 22041499, 22854305
- AGRP: PMID 24585899, 25032127, 24147117, 22958345, 21445927
- AHR: PMID 23973224, 23949496, 20861855, 21976023, 23836658, 23319400
- AKR1B1: PMID 22472304, 20036445, 20036445, 20036445, 24892947, 22749866
- ALB: PMID 19294526, 22409059, 23130584, 19408097, 20097167, 21192028
- ALDH7A1: PMID 24122892, 23772681, 20206015, 22345508, 22345508
- APP: PMID 20214641, 20202842, 22218864, 24591104, 20451519, 20451519
- APPBP2: PMID 22234618, 22234618, 22234618, 22577815, 22577815, 21501141
- APRT: PMID 20959390, 24444799, 20595053, 23872483, 24021230, 24205218
- ARSD: PMID 22354224, 22638012, 24039138, 23764807, 24884537, 23731516
- ARTN: PMID 19934382, 24288162, 24288162, 23983038, 22367805, 23458873
- ATN1: PMID 23145144, 20643204, 20458544, 23927827, 24321061
- ATP1B1: PMID 20188065, 22304380, 24739062, 23186225, 21212073, 21212073
- ATP8A2: PMID 22403405, 22158619, 20188065, 21620859, 22304380, 23273467
- ATR: PMID 20690680, 20690680, 20690680, 23934994, 24641616
- AURKB: PMID 24648189, 24857403, 23422298, 20684782, 20704760, 20704760
- AWAT2: PMID 21814699, 22076914, 23844507, 21721826, 22397760, 20957416
- BBS9: PMID 21983980, 22532591, 22402312, 25024905, 24410332, 24325253
- BDNF-AS: PMID 21456018, 21049304, 20633049, 23983038, 23983038, 20573908
- CASP3: PMID 24519020, 22304005, 24817323, 20410584, 21352963, 24700109
- CBS: PMID 20934423, 24573162, 21755090, 19702622, 20176145
- CBX8: PMID 22947085, 22528285, 22858298, 23270998, 22331220, 22858865
- CCNDBP1: PMID 21948283, 19716446, 19716446, 22318950, 20979597
- CD4: PMID 24279922, 24315099, 24432292, 23260142, 23580425, 20539019
- CD40LG: PMID 24550461, 21175426, 22970197, 24505391, 23391102, 20061467
- CD52: PMID 24402577, 21699597, 22609381, 23141373, 22166399, 21179339
- CD86: PMID 20386557, 21592112, 24812855, 20399909, 24029595, 24415757
- CD8A (CD8 subunit alpha): PMID 23580425, 20539019, 21710661, 22403645, 23242673, 24831517
- CDT1: PMID 20188065, 22789708, 22176582, 20004175, 20004175, 20345124
- CEBPZ: PMID 24464685, 23749646, 19995374, 24248597, 24248597
- CFB: PMID 23516067, 24919663, 19936713, 24506496, 20799944, 24108409
- CNTNAP1 (contactin associated protein 1): PMID 23818387, 23818387, 23551014, 23551014, 24853231
- COL9A2: PMID 20657959, 21159828, 19906094, 21834907, 21311409, 21311409
- COX8C: PMID 25042336, 24715479, 23468366, 20949533, 24781738
- CPP (ceruloplasmin pseudogene): PMID 23241223, 22712882, 23489211, 23070606, 22182801, 23469189
- CSF2: PMID 21632715, 20111992, 20028855, 23379963, 24812855, 19958238
- CSH1: PMID 20649336, 20816742, 20959529, 21530495, 24674948, 20581837
- CSN2: PMID 24009424, 20100598, 24059167, 24611290, 24611290, 24078593
- CX3CR1: PMID 24882269, 19920139, 22926082, 21167054, 21167054
- CXCR1: PMID 20226759, 23249409, 23311880, 23562325, 20405063, 20698527
- CYCS: PMID 22004429, 21974717, 23110300, 24460183, 21110519, 20694825
- CYGB: PMID 22941045, 20354503, 20584745, 23688303, 21058916, 24233717
- CYP2B6: PMID 21361337, 20584745, 20408997, 23696664, 22577841, 24233717
- CYP2C8: PMID 22762504, 21883026, 23437966, 22244367, 22749902, 20501911
- CYREN: PMID 20450959, 21547392, 22739125, 23281064, 19616816, 24838972
- DDC: PMID 21112065, 22297847, 23110463, 23980801, 23059975, 23059975
- DDR2: PMID 22890209, 21382399, 21268892, 21488845, 20070864, 20732716
- DECR1: PMID 23273467, 20107080, 20036445, 21651783, 20028137, 24835098
- DHFR (dihydrofolate reductase): PMID 24392870, 23469086, 21907182, 24904601, 24205218, 19853062
- DLX3: PMID 20472741, 21170645, 23438036, 23333332, 22852771, 21726069
- EGFR (epidermal growth factor receptor): PMID 21591616, 20654626, 22762504, 19946787, 20943719, 22952984
- EIF2AK4: PMID 22896630, 20648630, 23993986, 22277968, 20684782, 20944000
- ELK3: PMID 20395115, 21765206, 23686745, 23599217, 21390504
- ERVW-1: PMID 22829767, 20085747, 23505368, 21155611, 20042512, 22696649
- F3: PMID 20708639, 20937032, 20664913, 19732942, 21254311, 24589951
- F9: PMID 24068708, 24099091, 20211924, 19853065, 20664913, 21087473
- FABP7: PMID 21435339, 23284658, 22469052, 20541621, 20541621, 23983092
- FES: PMID 23430264, 20055491, 24014462, 20473424, 19762440, 20348259
- FEZF1: PMID 20214641, 24818699, 23817785, 24384558, 23136924, 24028823
- FOXP3 (forkhead box P3): PMID 21710661, 21517758, 21051918, 21917155, 23956437, 21948080
- FXN: PMID 20597891, 20413654, 22674735, 22618436, 23927806
- GAD2: PMID 23891794, 22605640, 23852983, 21740945, 24206368, 20923697
- GCDH: PMID 20732827, 22231382, 21431622, 23395213, 20923787, 20836999
- GCG: PMID 20977663, 24167603, 20086227, 21733332, 21733332, 21664938
- GCH1: PMID 24374612, 24114875, 22790966, 20556201, 23052583, 25042336
- GCK: PMID 21161522, 23271955, 21569204, 23247113, 21921030, 21921030
- GFAP: PMID 22824304, 23983092, 24311322, 24777949, 20506557, 24530381
- GGH: PMID 21957483, 24071520, 24071520, 23644750, 20123765, 20597892
- GJA1: PMID 22469052, 22469052, 21228461, 23379193, 23379193, 21619723
- GLI2: PMID 22860140, 21485874, 24185011, 22835848, 20646782, 24950381
- GPR35: PMID 20361937, 20958291, 24049450, 21110987, 21110987, 23123095
- GPX1: PMID 24354504, 23592518, 22446825, 22606640, 21395073, 24417976
- GYPE (glycophorin E (MNS blood group)): PMID 22189158, 23113206, 23950218, 23950218, 23950218, 20304965
- HADHA: PMID 24096677, 22016878, 22884463, 23576119, 23576119, 24274468
- HBB: PMID 21615086, 20433184, 21627314, 22465778, 23696111, 21277824
- HK1: PMID 21059661, 23776638, 22991428, 20971104, 24942862, 20843955
- HLP: PMID 21434772, 20584745, 23928187, 23928187, 21058916, 22159869
- HMOX1: PMID 20603117, 20430013, 21855684, 24392309, 24392309
- HNF1B: PMID 24325253, 23197950, 23197950, 21903317, 21903317
- HPD: PMID 21813610, 22210226, 23203693, 20630551, 23224966, 23150430
- HSD17B6: PMID 23399641, 23237426, 23776469, 22520750, 24517146, 22097960
- HTR2A: PMID 21782029, 23303045, 24706292, 24105724, 21937687
- HTR4: PMID 21782029, 22531372, 20464512, 22705909, 23303045, 22308416
- HTT: PMID 23473652, 22717170, 23054066, 23516593, 20188795, 20188795
- IDO1 (indoleamine 2,3-dioxygenase 1): PMID 20204824, 22481272, 24328005, 21445845, 21170645, 21170645
- IDO2: PMID 21170645, 21835273, 21990421, 21092022, 20693847, 22527253
- IFNA1: PMID 23732870, 22535959, 21501517, 20678226, 23542606, 21810259
- IFNA17: PMID 21084489, 21712776, 21792309, 21161299, 19918244, 20940053
- IFNG: PMID 24989637, 20151841, 20197554, 23732870, 22790966, 22557874
- IL10 (interleukin 10): PMID 20541386, 21395376, 20584008, 23606516, 21041655, 24935925
- IL13: PMID 23128419, 22410120, 23882022, 20540982, 20118221, 20534153
- IL2: PMID 23668405, 20822828, 22058654, 22058654, 21687929, 21687929
- IL27: PMID 23973224, 24585899, 21710661, 20002791, 20002791, 23613752
- IL2RA: PMID 21917155, 20028855, 20155828, 20405178, 23720663, 20599581
- IL4: PMID 21744051, 20638483, 21702023, 20118221, 23792419, 23993943
- IL6: PMID 20836906, 22924350, 22507327, 22507327, 22249930, 21856896
- IMMT: PMID 21809817, 21536675, 22139149, 21145896, 21048046
- INS: PMID 21349213, 24254964, 24167603, 23330149, 23463293, 21831334
- IRF6: PMID 21485874, 23606516, 21616633, 23866724, 21335989, 21965682
- ISYNA1: PMID 21242993, 21310962, 22033862, 21359968, 21359968, 19739080
- JUP: PMID 20054830, 21071852, 21683876, 23793526, 23603682
- KMO: PMID 22942319, 24567701, 23636512, 24381207, 20236387, 20147364
- KRIT1: PMID 20488189, 20054830, 22940648, 20837673, 24495073, 22265637
- KYNU: PMID 23063938, 22234533, 20236387, 21896551, 22071871, 22683764
- LCN1: PMID 21485706, 24475338, 23088798, 20025287, 24404774, 24205305
- LDHA: PMID 23428201, 23760106, 22051854, 21950064, 21950064, 21352350
- LEP: PMID 21362032, 20358704, 23531214, 21081795, 24670082, 24591110
- LNPEP: PMID 24068464, 22488522, 23745690, 24239554, 20071031, 24242287
- LTF: PMID 23164231, 20958043, 20518274, 21088870, 21335989, 24368211
- LYZ (lysozyme): PMID 21729718, 21373684, 19899791, 22103271, 22765939, 22324807
- MAOB: PMID 22582304, 22186668, 24438014, 24134856, 22922052, 23365611
- MAPK3: PMID 21123435, 24750014, 24398477, 21526341, 21526341, 20943719
- MPO: PMID 20306316, 22383280, 24122664, 23921235, 20070371, 20008535
- MTG1: PMID 23824192, 21671905, 23570417, 22726655, 20348441, 19633819
- MTOR: PMID 20636819, 24142923, 24585383, 23993986, 22043449, 24424027
- MTR: PMID 24771535, 21547392, 20819008, 20225292, 24368858, 24242357
- NDOR1: PMID 24916964, 21901842, 24639345, 23562375, 22634870, 23806621
- NDUFA5 (NADH:ubiquinone oxidoreductase subunit A5): PMID 21967217, 22695604, 20941003, 21491519, 23428201, 23748699
- NELFCD: PMID 20427394, 22707953, 23580425, 23922504, 22535959, 21744051
- NONO: PMID 20552687, 22345441, 24887548, 21270823, 24857403, 24857403
- NPHS1: PMID 20304917, 24138118, 22217259, 20654682, 21858349, 20722420
- NSG1: PMID 22591064, 23818057, 23121382, 22349835, 24659141, 23981041
- OPTN: PMID 20363638, 21141907, 24376740, 20507120, 24519939, 23668882
- OXA1L: PMID 20024976, 24064593, 23208105, 22647400, 21978381, 23968994
- PAH: PMID 20556201, 23339306, 20887755, 22112818, 20492352, 24936877
- PDXP: PMID 21161522, 20538062, 24888348, 20937239, 20609901, 22663767
- PGAP1: PMID 21937766, 24831517, 20435366, 22366648, 24313001
- PHETA1: PMID 20363283, 22001407, 24391996, 23794341, 20434319, 20654682
- PITX1: PMID 22507327, 21782316, 21556779, 21292009, 21328391, 23046794
- PLAU: PMID 20107080, 19732942, 23848154, 23848154, 23848154, 19926968
- PLXNA3: PMID 23922499, 20093856, 21822580, 23712944, 24325253
- POLD4 (DNA polymerase delta 4, accessory subunit): PMID 20439425, 20439431, 21918508, 22069308, 21576329, 23478633
- POMC: PMID 20837564, 20837564, 20692277, 21564163, 21071098, 20737929
- PON2: PMID 23376056, 24360750, 24360750, 23159884, 19962972, 19962972
- POTEF: PMID 24070253, 20469598, 19946124, 24211213, 24211213, 24211213
- PR@: PMID 23256156, 22104208, 23817898, 20535011, 19889767
- PRDX2: PMID 22480824, 24845181, 21658392, 21683691, 23555803, 19913031
- PRF1: PMID 21658975, 21296830, 21502531, 23795941, 24417976, 21642007
- PRL: PMID 21448116, 23928221, 20384451, 20305606, 18487257, 20507554
- PRSS3: PMID 21353394, 21138252, 20541985, 22807329, 23646357, 24084479
- PSMA7: PMID 21397498, 20348259, 24692239, 20206015, 23307609
- PVALB: PMID 21863851, 23891794, 24285470, 20047308, 23947814, 23851176
- QPRT: PMID 24038671, 22032336, 22084601, 21982155, 23548271, 21036897
- RASGRF1: PMID 22722711, 21517092, 21948080, 22661716, 24424027, 23232072
- RHO: PMID 22780878, 24435811, 24816946, 23559407, 22612707, 21446919
- RHOD: PMID 20441759, 21401124, 23570417, 24447185, 24505031, 21398289
- ROS1: PMID 21680231, 21254311, 20858537, 21352963, 23201302, 20455213
- RPS19: PMID 20454890, 23124849, 20606162, 20606162, 20149823, 21642007
- RUNX2: PMID 23782374, 23782374, 24298808, 22318950, 22318950, 21615226
- RYR1: PMID 22028225, 24635445, 24635445, 22406107, 22406107, 22406107
- S100A1: PMID 24519020, 21628886, 21819405, 20509936, 21501890, 23939750
- SH2D3C: PMID 24435811, 24523205, 22609381, 23853005, 24178831
- SLC22A8: PMID 22389425, 23467467, 23832370, 23832370, 22108572
- SLC25A16 (solute carrier family 25 member 16): PMID 24911290, 24752531, 22503923, 22688818, 22102042, 22427951
- SLC25A20: PMID 23526922, 24635445, 24024544, 22702392, 22001224, 20664913
- SLC30A10: PMID 24599576, 23126564, 23126564, 20035758, 20035758, 22787139
- SLC36A2: PMID 20691150, 20691150, 22711289, 22711289, 21501141, 22339639
- SLC43A2: PMID 22939838, 23775271, 22084600, 21742973, 24056108, 20691150
- SLC6A3: PMID 23027657, 22562805, 22052498, 20006648, 24741050
- SLC7A1: PMID 20800878, 24910977, 24616245, 23871971, 23186225, 24412785
- SLC7A5: PMID 22084600, 22136890, 21352957, 20152719, 23270998, 22048879
- SOD1: PMID 22388820, 22323738, 20959449, 22466854, 22331899, 19887064
- STAT1: PMID 23086340, 22369947, 23942267, 24911872, 20435158, 21703247
- TACR2: PMID 24456037, 20701310, 20571679, 23075091, 24777960, 21192083
- TAS2R62P: PMID 21300556, 21784100, 23430261, 21892138, 22641400, 24671932
- THOC1: PMID 20130106, 23968994, 22583983, 21356262, 22983690, 24942736
- TLR4: PMID 21923278, 21923278, 24752976, 24752976, 21576329, 24248597
- TLR9: PMID 21469126, 20118221, 23673637, 23673637, 21663516, 24329495
- TNF: PMID 22301793, 23438698, 21856896, 20028391, 20678226, 22749866
- TNRC6A (trinucleotide repeat containing adaptor 6A): PMID 23224966, 24768538, 24768538, 24768540, 24768540
- TP53: PMID 22789708, 22176582, 22110706, 23136850, 19933157, 20345124
- TPH1: PMID 23336045, 23516593, 22754301, 22697203, 20130443, 20556201
- TRAPPC9: PMID 22585368, 23952237, 23952237, 22484112, 21815185, 22561122
- TTR: PMID 21668413, 22482873, 22620966, 22620966, 21517007
- TUBE1: PMID 20973492, 23109963, 20830720, 24549606, 24113316, 24116100
- TXN: PMID 20460826, 24877756, 19902501, 21110519, 20609901, 23629861
- TYRP1 (tyrosinase related protein 1): PMID 22218864, 24723502, 20360637, 23897455, 24137105, 22614351
- WDTC1: PMID 21643973, 22688818, 21536675, 20595053, 21085589, 24184914
- XDH: PMID 23244732, 24122664, 22723833, 23932070, 21466850, 23099296
